# positive regulation of viral translation

Organism: Sus scrofa
Source: Gene Ontology annotations
Aspect: biological process
Evidence codes: IEA electronic annotation

Any process that activates or increases the frequency, rate or extent of viral translation.

Genes annotated directly (1):
- ATG5 (autophagy related 5): involved in, IEA

Identifier: GO:1904973
Synonyms: positive regulation of viral protein anabolism; positive regulation of viral protein biosynthesis; positive regulation of viral protein biosynthetic process; positive regulation of viral protein formation; positive regulation of viral protein synthesis; up regulation of viral protein anabolism
Parent terms: is a positive regulation of viral process; is a regulation of viral translation
Regulates: positively regulates viral translation
